Gastrin signaling
Homo sapiens, Harmonizome dataset WikiPathways Pathways 2024

Link: https://www.wikipathways.org/pathways/WP4659.html
Set type: pathway
Association: protein-pathway associations from curated pathways
Measurement: association by literature curation

Genes (115):
- AKT1 (AKT serine/threonine kinase 1)
- ANXA2 (annexin A2)
- ARHGEF28 (Rho guanine nucleotide exchange factor 28)
- ARRB1 (arrestin beta 1)
- ARRB2 (arrestin beta 2)
- ATF2 (activating transcription factor 2)
- BAD (BCL2 associated agonist of cell death)
- BCAR1 (BCAR1 scaffold protein, Cas family member)
- BCL2L1 (BCL2 like 1)
- BIRC2 (baculoviral IAP repeat containing 2)
- BIRC3 (baculoviral IAP repeat containing 3)
- BIRC5 (baculoviral IAP repeat containing 5)
- BMP2 (bone morphogenetic protein 2)
- BORCS8-MEF2B (BORCS8-MEF2B readthrough)
- CASP3 (caspase 3)
- CCKBR (cholecystokinin B receptor)
- CCND1 (cyclin D1)
- CD44 (CD44 molecule (IN blood group))
- CDC42 (cell division cycle 42)
- CDH1 (cadherin 1)
- CDKN1A (cyclin dependent kinase inhibitor 1A)
- CDKN1B (cyclin dependent kinase inhibitor 1B)
- CDKN2A (cyclin dependent kinase inhibitor 2A)
- CHGA (chromogranin A)
- CHUK (component of inhibitor of nuclear factor kappa B kinase complex)
- CLDN1 (claudin 1)
- CREB1 (cAMP responsive element binding protein 1)
- CRK (CRK proto-oncogene, adaptor protein)
- CTNNB1 (catenin beta 1)
- CXCL8 (C-X-C motif chemokine ligand 8)
- EGFR (epidermal growth factor receptor)
- EGR1 (early growth response 1)
- EIF4EBP1 (eukaryotic translation initiation factor 4E binding protein 1)
- ELAVL1 (ELAV like RNA binding protein 1)
- ELK1 (ETS transcription factor ELK1)
- FOS (Fos proto-oncogene, AP-1 transcription factor subunit)
- FOXO1 (forkhead box O1)
- FOXO3 (forkhead box O3)
- FYN (FYN proto-oncogene, Src family tyrosine kinase)
- GAST (gastrin)
- GNAQ (G protein subunit alpha q)
- GRB2 (growth factor receptor bound protein 2)
- GSK3B (glycogen synthase kinase 3 beta)
- HDAC7 (histone deacetylase 7)
- HDC (histidine decarboxylase)
- HRAS (HRas proto-oncogene, GTPase)
- IKBKB (inhibitor of nuclear factor kappa B kinase subunit beta)
- IL2 (interleukin 2)
- IRS1 (insulin receptor substrate 1)
- ITGB1 (integrin subunit beta 1)
- JAG1 (jagged canonical Notch ligand 1)
- JAK2 (Janus kinase 2)
- JUN (Jun proto-oncogene, AP-1 transcription factor subunit)
- KAT5 (lysine acetyltransferase 5)
- KIT (KIT proto-oncogene, receptor tyrosine kinase)
- KLF4 (KLF transcription factor 4)
- KRAS (KRas proto-oncogene, GTPase)
- LAMTOR3 (late endosomal/lysosomal adaptor, MAPK and MTOR activator 3)
- MAP2K1 (mitogen-activated protein kinase kinase 1)
- MAP3K11 (mitogen-activated protein kinase kinase kinase 11)
- MAPK1 (mitogen-activated protein kinase 1)
- MAPK14 (mitogen-activated protein kinase 14)
- MAPK3 (mitogen-activated protein kinase 3)
- MAPK8 (mitogen-activated protein kinase 8)
- MAPK9 (mitogen-activated protein kinase 9)
- MEF2B (myocyte enhancer factor 2B)
- MEF2C (myocyte enhancer factor 2C)
- MEF2D (myocyte enhancer factor 2D)
- MMP7 (matrix metallopeptidase 7)
- MTOR (mechanistic target of rapamycin kinase)
- MYC (MYC proto-oncogene, bHLH transcription factor)
- NFKB1 (nuclear factor kappa B subunit 1)
- NFKBIA (NFKB inhibitor alpha)
- PAK1 (p21 (RAC1) activated kinase 1)
- PIK3CA (phosphatidylinositol-4,5-bisphosphate 3-kinase catalytic subunit alpha)
- PIK3R1 (phosphoinositide-3-kinase regulatory subunit 1)
- PIK3R2 (phosphoinositide-3-kinase regulatory subunit 2)
- PIK3R3 (phosphoinositide-3-kinase regulatory subunit 3)
- PLCG1 (phospholipase C gamma 1)
- PPARG (peroxisome proliferator activated receptor gamma)
- PRKACA (protein kinase cAMP-activated catalytic subunit alpha)
- PRKCA (protein kinase C alpha)
- PRKCD (protein kinase C delta)
- PRKCE (protein kinase C epsilon)
- PRKCH (protein kinase C eta)
- PRKCQ (protein kinase C theta)
- PRKD1 (protein kinase D1)
- PRKD2 (protein kinase D2)
- PTGS2 (prostaglandin-endoperoxide synthase 2)
- PTK2 (protein tyrosine kinase 2)
- PTPN11 (protein tyrosine phosphatase non-receptor type 11)
- PXN (paxillin)
- RAC1 (Rac family small GTPase 1)
- RAF1 (Raf-1 proto-oncogene, serine/threonine kinase)
- RELA (RELA proto-oncogene, NF-kB subunit)
- RHOA (ras homolog family member A)
- RHOB (ras homolog family member B)
- RHOD (ras homolog family member D)
- ROCK1 (Rho associated coiled-coil containing protein kinase 1)
- RPS6 (ribosomal protein S6)
- RPS6KB1 (ribosomal protein S6 kinase B1)
- SERPINB2 (serpin family B member 2)
- SERPINE1 (serpin family E member 1)
- SHC1 (SHC adaptor protein 1)
- SLC9A1 (solute carrier family 9 member A1)
- SLC9A3 (solute carrier family 9 member A3)
- SOS1 (SOS Ras/Rac guanine nucleotide exchange factor 1)
- SP1 (Sp1 transcription factor)
- SRC (SRC proto-oncogene, non-receptor tyrosine kinase)
- STAT3 (signal transducer and activator of transcription 3)
- TCF4 (transcription factor 4)
- TFF2 (trefoil factor 2)
- TJP1 (tight junction protein 1)
- VEGFA (vascular endothelial growth factor A)
- YES1 (YES proto-oncogene 1, Src family tyrosine kinase)
